# purine nucleoside metabolic process

Organism: Canis lupus familiaris
Source: Gene Ontology annotations
Aspect: biological process
Evidence codes: IBA biological aspect of ancestor; IEA electronic annotation

The chemical reactions and pathways involving one of a family of organic molecules consisting of a purine base covalently bonded to a sugar ribose (a ribonucleoside) or deoxyribose (a deoxyribonucleoside).

Genes annotated directly (3):
- OARD1 (O-acyl-ADP-ribose deacylase 1): involved in, IBA; IEA
- MACROD2 (mono-ADP ribosylhydrolase 2): involved in, IBA; IEA
- MACROD1 (mono-ADP ribosylhydrolase 1): involved in, IEA

Further genes annotated to more specific terms (26):
ADK ENPP4 PNP NT5C1B AHCYL1 ACP3 A0A8I3NBQ2 PGM2 NUDT1 NT5C2 HPRT1 LOC106559724 URAD XDH DGUOK A0A8I3NL75 NT5C1A ADI1 MAPDA MRI1 AHCY AHCYL2 ADA APIP PRTFDC1
ENOPH1

Identifier: GO:0042278
Synonyms: purine nucleoside metabolism
Parent terms: is a nucleoside metabolic process; is a purine-containing compound metabolic process
Child terms with annotated genes: purine nucleoside catabolic process (7); purine nucleoside biosynthetic process (7); purine deoxyribonucleoside metabolic process (4); purine ribonucleoside metabolic process (24)
